GO term: 3-oxoacyl-[acyl-carrier-protein] synthase activity
Species: Candidozyma auris
Database: Gene Ontology annotations
Description: Catalysis of the reaction: acyl-[acyl-carrier protein] + malonyl-[acyl-carrier protein] = 3-oxoacyl-[acyl-carrier protein] + CO2 + [acyl-carrier protein].
Identifier: GO:0004315
Synonyms: 3-oxoacyl-[acyl-carrier protein] synthase activity; 3-oxoacyl-ACP synthase activity; ketoacyl-ACP synthase activity
Parent terms: is a acyltransferase activity, transferring groups other than amino-acyl groups
Aspect: molecular function
Evidence codes: IEA electronic annotation

Genes annotated directly (1):
- B9J08_002264: enables, IEA
